Organism: Homo sapiens
Source: TransmiR v3, ChIP-seq

Level 1: binding at a predicted promoter (5):
- hsa-mir-10401
- hsa-mir-12136
- hsa-mir-3648-1
- hsa-mir-6724-1
- hsa-mir-6724-3

Level 2: binding at a promoter supported by high-throughput data (1):
hsa-mir-612

Transcription factor: ZNF518B (zinc finger protein 518B)
